Organism: Homo sapiens
Source: GTRD 20.06
Method: at least one ChIP-seq meta-cluster of the factor in the promoter, -1000 to +100 bp from the transcription start site

Bound genes (61):
- AC105137.2
- AC142472.1
- AMBRA1 (autophagy and beclin 1 regulator 1)
- ARSK (arylsulfatase family member K)
- ATP13A4 (ATPase 13A4)
- BRIX1 (biogenesis of ribosomes BRX1)
- C19orf44 (chromosome 19 open reading frame 44)
- CALR3 (calreticulin 3)
- CATSPERG (catsper channel auxiliary subunit gamma)
- CDC25C (cell division cycle 25C)
- CDC26 (cell division cycle 26)
- CIC (capicua transcriptional repressor)
- CLDN7 (claudin 7)
- CLK4 (CDC like kinase 4)
- COPS7A (COP9 signalosome subunit 7A)
- CTDSPL2 (CTD small phosphatase like 2)
- DCPH1 (damage control phosphatase 1)
- ECE1 (endothelin converting enzyme 1)
- EEF1A1P23 (eukaryotic translation elongation factor 1 alpha 1 pseudogene 23)
- EIF4G2 (eukaryotic translation initiation factor 4 gamma 2)
- ELMOD3 (ELMO domain containing 3)
- ENSG00000120709
- ENSG00000254732
- ENSG00000259595
- ENSG00000275198
- ENSG00000277599
- ENSG00000278050
- ENSG00000278144
- FAM133B (family with sequence similarity 133 member B)
- FEM1B (fem-1 homolog B)
- GLOD4 (glyoxalase domain containing 4)
- HEXIM1 (HEXIM P-TEFb complex subunit 1)
- HIGD2A (HIG1 hypoxia inducible domain family member 2A)
- HMGB1 (high mobility group box 1)
- HSPA9 (heat shock protein family A (Hsp70) member 9)
- LASP1 (LIM and SH3 protein 1)
- LIN52 (lin-52 DREAM MuvB core complex component)
- LOC101928053 (uncharacterized LOC101928053)
- LOC101929566 (uncharacterized LOC101929566)
- LOC124900192 (uncharacterized LOC124900192)
- MPDU1 (mannose-P-dolichol utilization defect 1)
- MPDU1-AS1 (MPDU1 antisense RNA 1)
- MRM3 (mitochondrial rRNA methyltransferase 3)
- NEAT1 (nuclear paraspeckle assembly transcript 1)
- NOP16 (NOP16 nucleolar protein)
- NSUN4 (NOP2/Sun RNA methyltransferase 4)
- PRPF4 (pre-mRNA splicing tri-snRNP complex factor PRPF4)
- PSMA5 (proteasome 20S subunit alpha 5)
- RAD1 (RAD1 checkpoint DNA exonuclease)
- RETSAT (retinol saturase)
- RMND1 (required for meiotic nuclear division 1 homolog)
- RPS13 (ribosomal protein S13)
- SEMA4B (semaphorin 4B)
- SKIC3 (SKI3 subunit of superkiller complex)
- SP8 (Sp8 transcription factor)
- SRSF10 (serine and arginine rich splicing factor 10)
- TNFSF9 (TNF superfamily member 9)
- TOMM40 (translocase of outer mitochondrial membrane 40)
- UBC (ubiquitin C)
- UQCC1 (ubiquinol-cytochrome c reductase complex assembly factor 1)
- USPL1 (ubiquitin specific peptidase like 1)

Factor: IRX3 (iroquois homeobox 3)
